Set: PMC2691965__F2
Species: Homo sapiens
Database: Harmonizome dataset PFOCR Pathway Figure Associations 2024
Description: Toll-like receptor (TLR) activation (Pathway Figure Optical Character Recognition, )
Study: PMC2691965
Link: https://pfocr.wikipathways.org/figures/PMC2691965__F2.html
Set type: pathway
Association: protein-pathway associations extracted from figures in published literature
Measurement: association by literature curation

Genes (12):
- CD14 (CD14 molecule)
- IRF3 (interferon regulatory factor 3)
- MYD88 (MYD88 innate immune signal transduction adaptor)
- TIRAP (TIR domain containing adaptor protein)
- TLR1 (toll like receptor 1)
- TLR2 (toll like receptor 2)
- TLR3 (toll like receptor 3)
- TLR4 (toll like receptor 4)
- TLR5 (toll like receptor 5)
- TLR6 (toll like receptor 6)
- TLR7 (toll like receptor 7)
- TRAF6 (TNF receptor associated factor 6)
